GO term: histone H2AT120 kinase activity
Species: Canis lupus familiaris
Database: Gene Ontology annotations
Description: Catalysis of the reaction: histone H2A-threonine (position 120) + ATP = histone H2A-phosphothreonine (position 120) + ADP. This reaction is the addition of a phosphate group to the threonine residue at position 120 of histone H2A.
Identifier: GO:1990244
Synonyms: histone H2A-T120 kinase activity; histone H2AS120 kinase activity; histone kinase activity (H2A-T120 specific); histone threonine kinase activity (H2A-T120 specific)
Parent terms: is a protein serine/threonine kinase activity; is a histone H2A kinase activity
Aspect: molecular function
Evidence codes: IEA electronic annotation

Genes annotated directly (1):
- DCAF1 (DDB1 and CUL4 associated factor 1): enables, IEA
